positive regulation of response to cytokine stimulus (GO:0060760)
Homo sapiens, miEAA, GO Annotations indirect mature

microRNAs (128):
- hsa-let-7a-5p
- hsa-let-7b-5p
- hsa-let-7c-3p
- hsa-let-7c-5p
- hsa-miR-106a-5p
- hsa-miR-106b-5p
- hsa-miR-10a-5p
- hsa-miR-10b-5p
- hsa-miR-1178-5p
- hsa-miR-1182
- hsa-miR-1249-5p
- hsa-miR-1251-3p
- hsa-miR-1277-5p
- hsa-miR-1303
- hsa-miR-1304-3p
- hsa-miR-1307-3p
- hsa-miR-130a-3p
- hsa-miR-130b-3p
- hsa-miR-1324
- hsa-miR-1468-3p
- hsa-miR-149-3p
- hsa-miR-149-5p
- hsa-miR-154-3p
- hsa-miR-154-5p
- hsa-miR-155-5p
- hsa-miR-15b-5p
- hsa-miR-16-5p
- hsa-miR-17-5p
- hsa-miR-183-3p
- hsa-miR-186-5p
- hsa-miR-190a-3p
- hsa-miR-193a-5p
- hsa-miR-193b-5p
- hsa-miR-198
- hsa-miR-19a-3p
- hsa-miR-19b-3p
- hsa-miR-20a-5p
- hsa-miR-20b-5p
- hsa-miR-21-5p
- hsa-miR-218-5p
- hsa-miR-25-3p
- hsa-miR-26a-5p
- hsa-miR-26b-5p
- hsa-miR-29b-3p
- hsa-miR-301a-3p
- hsa-miR-301b-3p
- hsa-miR-30a-5p
- hsa-miR-3135b
- hsa-miR-3153
- hsa-miR-3187-3p
- hsa-miR-335-5p
- hsa-miR-33a-3p
- hsa-miR-3613-3p
- hsa-miR-3620-3p
- hsa-miR-3652
- hsa-miR-3666
- hsa-miR-374a-5p
- hsa-miR-374c-5p
- hsa-miR-3924
- hsa-miR-421
- hsa-miR-424-5p
- hsa-miR-4284
- hsa-miR-4295
- hsa-miR-4307
- hsa-miR-431-5p
- hsa-miR-4423-5p
- hsa-miR-4427
- hsa-miR-4430
- hsa-miR-4435
- hsa-miR-4452
- hsa-miR-454-3p
- hsa-miR-4635
- hsa-miR-4662a-5p
- hsa-miR-4676-5p
- hsa-miR-4680-3p
- hsa-miR-4684-5p
- hsa-miR-4695-5p
- hsa-miR-4728-5p
- hsa-miR-4755-3p
- hsa-miR-4762-3p
- hsa-miR-4772-3p
- hsa-miR-4786-5p
- hsa-miR-483-5p
- hsa-miR-487b-3p
- hsa-miR-5011-5p
- hsa-miR-505-3p
- hsa-miR-516a-3p
- hsa-miR-5187-3p
- hsa-miR-519a-3p
- hsa-miR-519b-3p
- hsa-miR-519c-3p
- hsa-miR-519d-3p
- hsa-miR-526b-3p
- hsa-miR-526b-5p
- hsa-miR-548aj-5p
- hsa-miR-548aw
- hsa-miR-548f-5p
- hsa-miR-548g-5p
- hsa-miR-548n
- hsa-miR-548s
- hsa-miR-548x-5p
- hsa-miR-5584-5p
- hsa-miR-5693
- hsa-miR-575
- hsa-miR-578
- hsa-miR-583
- hsa-miR-588
- hsa-miR-6083
- hsa-miR-624-3p
- hsa-miR-6501-5p
- hsa-miR-655-3p
- hsa-miR-6733-5p
- hsa-miR-6739-5p
- hsa-miR-6741-3p
- hsa-miR-6785-5p
- hsa-miR-6797-5p
- hsa-miR-6802-3p
- hsa-miR-6825-5p
- hsa-miR-6832-5p
- hsa-miR-6858-3p
- hsa-miR-6865-3p
- hsa-miR-6883-5p
- hsa-miR-6890-3p
- hsa-miR-744-3p
- hsa-miR-891a-3p
- hsa-miR-92a-3p
- hsa-miR-93-3p
- hsa-miR-93-5p
